Organism: Homo sapiens
Source: MSigDB 2026.2.Hs, GO biological process

Members (20):
- CTSH (cathepsin H)
- SLC26A5 (solute carrier family 26 member 5)
- HES1 (hes family bHLH transcription factor 1)
- RDX (radixin)
- CTSS (cathepsin S)
- GCLM (glutamate-cysteine ligase modifier subunit)
- MED1 (mediator complex subunit 1)
- GBA1 (glucosylceramidase beta 1)
- SLC34A1 (solute carrier family 34 member 1)
- INHBB (inhibin subunit beta B)
- GHSR (growth hormone secretagogue receptor)
- GCLC (glutamate-cysteine ligase catalytic subunit)
- THRB (thyroid hormone receptor beta)
- CTSB (cathepsin B)
- TOMM70 (translocase of outer mitochondrial membrane 70)
- BRD8 (bromodomain containing 8)
- HSPA9 (heat shock protein family A (Hsp70) member 9)
- F7 (coagulation factor VII)
- HPN (hepsin)
- CTSL (cathepsin L)

Gene list: GOBP_RESPONSE_TO_THYROID_HORMONE
response to thyroid hormone
Exact source: GO:0097066
